# procollagen-proline 3-dioxygenase activity

Organism: Homo sapiens
Source: Gene Ontology annotations
Aspect: molecular function
Evidence codes: IBA biological aspect of ancestor; IDA direct assay; IEA electronic annotation; ISS sequence or structural similarity

Catalysis of the reaction: procollagen L-proline + 2-oxoglutarate + O2 = procollagen trans-3-hydroxy-L-proline + succinate + CO2.

Genes annotated directly (3):
- P3H1 (prolyl 3-hydroxylase 1): enables, IDA PMID:39245686; IEA; IBA; ISS PMID:15044469
- P3H2 (prolyl 3-hydroxylase 2): enables, IDA (has input COL4A1) PMID:18487197; IEA; IBA
- P3H3 (prolyl 3-hydroxylase 3): enables, IEA; IBA

Identifier: GO:0019797
Parent terms: is a procollagen-proline dioxygenase activity; is a peptidyl-proline 3-dioxygenase activity
